DisGeNET Gene-Disease Associations
Organism: Homo sapiens
Source: Harmonizome
Gene-disease associations sourced from curated repositories, GWAS catalogues, animal models and the scientific literature

## Epithelioid Hemangioma Of Skin
Genes: FOS, FOSB, LGALS9, THSD7A

## Acinetobacter Bacteraemia
Genes: BTBD8

## Benign Pheochromocytoma
Genes: MED23, NPY, TP53

## Corticosteroid-Binding Globulin Deficiency
Genes: ALB, MC2R, SERPINA6

## Gastric Precancerous Condition
Genes: CCND1

## Dilation Of The Thoracic Aorta
Genes: ACAN, ADAMTS5, S100A12

## Forearm Undergrowth
Forearm shortening because of underdevelopment of one or more bones of the forearm. (Human Phenotype Ontology, HP_0009821)
Genes: DONSON, SHOX

## Chronic Ulcer Of Lower Extremity
Genes: FN1, TNF, VEGFA

## Displacement Of The External Urethral Meatus
A displacement of the external urethral orifice from its normal position (in males normally placed at the tip of glans penis, in females normally placed about 2.5 cm behind the glans clitoridis and immediately in front of that of the vagina). (Human Phenotype Ontology, HP_0100627)
Genes: SRD5A2

## Postsurgical Lymphedema
Genes: FLT4, VEGFC

## Ganglioneuroblastoma, Nodular
Genes: MYCN

## Acute Myelomonoblastic Leukemia
Genes: MYH11

## Brain Hemangioma
Genes: VEGFA

## Generalized Epilepsy With Febrile Seizures Plus, 7
Genes: SCN9A

## Mucocutaneous Ulceration, Chronic
Genes: TNF

## Polymorphous Low Grade Adenocarcinoma Of Salivary Gland
Genes: PRKD1

## Cessation Of Head Growth
Stagnation of head growth seen as flattening of the head circumference curve. (Human Phenotype Ontology, HP_0004485)
Genes: EIF2B1, EIF2B2, EIF2B3, EIF2B4, EIF2B5, PLAA

## Mycotic Aneurysm, Intracranial
Genes: NCF1

## Immune Dysfunction With T-Cell Inactivation
Genes: NFKB2, ORAI1, RAI1, STIM1

## Ruptured Thoracic Aortic Aneurysm
Genes: AOC3, ATP7A, EFEMP2, KLF15, SERPINE1

## Thyrotoxic Perioidic Paralysis
Genes: CACNA1S, KCNJ18, SCN4A

## Chronic Iron Deficiency Anaemia
Genes: HAMP, TMPRSS6

## Lymphoepithelioma-Like Hepatocellular Carcinoma
Genes: AFP, GPC3, NOTCH2

## Capsular Cataract (Disorder)
Genes: GPX4

## Perinatal Stroke
Genes: F5, LPA, MTHFR

## Anti-D Isoimmunization Affecting Pregnancy
Genes: RHD, RSRP1

## Aluminum Intoxication
Genes: BCHE

## Saul-Wilson Syndrome
Genes: COG4

## Auditory And Visual Hallucinations
Genes: HTR2A, HTR2C

## Ichthyosis Follicularis
Genes: GJB2, GOLPH3, MBTPS2, SAT1, TRPV3

